Machado-Joseph Disease
Homo sapiens, Harmonizome dataset DisGeNET Gene-Disease Associations

A spinocerebellar ataxia that is characterized by slow degeneration of the hindbrain and has_material_basis_in expansion of CAG triplet repeats (glutamine) in the ATXN3 gene. (Human Disease Ontology, DOID_1440)

Link: https://www.disgenet.org/browser/0/1/0/C0751668
Set type: disease
Association: gene-disease associations curated from genetic association studies
Measurement: genetic association by data aggregation from genome-wide association and other genetic association studies

Genes (128):
ATXN2, SOD1, DNMT3L, TH, NFE2L2, KPNA3, GFAP, MMP2, GEMIN4, CAST, HCRT, HSP90AA1, LY6E, VCP, DMPK, FBXO33, SLC22A2, SOD2, PLA2G1B, SLC2A1, GSTM2, CST3, SYBU, TNF, BEAN1,
ATN1, CACNA1A, ATG12, BBC3, POU2F2, CTRL, SKP1, APOE, CREBBP, BECN1, SNCA, TBP, BAX, TTR, IRF1, TP53, CFDP1, TK2, NPY, RMDN2, PSMD2, ASIC1, SERPINA3, ACY3, PLA2G6,
PDIK1L, HMBS, EFNA3, MT-ND4, MSC, TARDBP, TOR1A, EIF4G2, AICDA, RORA, RMDN3, PPP1R1B, ACP1, FXN, HSPB2, SLC18A2, ATXN10, CA11, GABPA, SLC6A3, SNAP29, KITLG, ATXN7, MT-ND1, HSPB1,
ZUP1, IL6, HTT, HSPB8, TSHZ1, AR, TWNK, DNMT3A, ATM, IGFALS, TNFRSF13C, CREB1, UBQLN2, UBB, HSPB3, SPTBN2, TPO, MSI1, FLVCR1, IL1RN, RMDN1, PTPN13, PNKP, LAMP2, IVL,
RANGAP1, CDK5, CA8, PICK1, HSPBP1, OPTN, AVP, DNAJB1, PAH, FUS, TDO2, HSPA4, FOXO4, PDYN, NEFL, CUL1, RAB1A, PLEKHG4, TMC3, GABARAP, ELAVL3, FBXW7, ATXN3, TAF4, PLA2G2A,
ATXN1, ARSB, ATG16L2
